Influenza B virus neuraminidase (gene: NA)
Homo sapiens, Enrichr library Virus-Host PPI P-HIPSTer 2020

Set type: human proteins that interact, or are predicted to interact, with a virus or viral protein
Resource: http://phipster.org/

Genes (10):
YWHAH, YWHAQ, ITGA4, YWHAB, AP2A1, YWHAE, YWHAG, GRB2, FN1, YWHAZ
